# Tat-mediated HIV elongation arrest and recovery

Organism: Homo sapiens
Source: Harmonizome dataset Reactome Pathways
Set type: pathway
Association: protein-pathway associations from curated pathways
Measurement: association by literature curation

Genes (31):
CTDP1, TCEA1, POLR2A, TAT, POLR2B, SSRP1, POLR2G, ELOB, SUPT16H, POLR2F, GTF2F1, GTF2F2, POLR2J, ELOC, CDK9, POLR2D, SUPT4H1, SUPT5H, POLR2H, ELL, NELFA, NELFCD, POLR2E, POLR2C, POLR2L,
POLR2I, CCNT1, NELFE, POLR2K, NELFB, ELOA

Link: http://www.reactome.org/PathwayBrowser/#/R-HSA-167243
